Organism: Homo sapiens
Source: TransmiR v3, literature

Regulated microRNAs, direction not stated (1):
- hsa-mir-32: HCT-116, DNA pull-down assay and mass spectrometry (MS); PMID 30881496

Transcription factor: ZNF23 (zinc finger protein 23)
